Relations of Homo sapiens ARID4A in curated interaction databases, through Pathway Commons

ARID4A interacts with APEX1 (BioGRID) [PMID 28986522]; ARID4B (BioGRID) [PMID 17043311]; BBX (BioGRID) [PMID 33961781]; BRMS1 (IntAct/BioGRID/HPRD) [PMID 14581478, 16919237, 18211900, 33961781]; BRMS1L (BioGRID) [PMID 33961781]; CCNA2 (BioGRID) [PMID 21148318]; CCNB1 (BioGRID) [PMID 21148318]; CCND1 (BioGRID) [PMID 21148318, 35831314]; CCNE1 (BioGRID) [PMID 21148318]; CDK1 (BioGRID) [PMID 21148318]; CDK2 (BioGRID) [PMID 21148318]; CDK4 (BioGRID) [PMID 21148318]; CIC (BioGRID) [PMID 29844126]; CLTCL1 (BioGRID) [PMID 33961781]; CLUAP1 (BioGRID) [PMID 29615496]; DDA1 (BioGRID) [PMID 37689310]; DEDD (IntAct) [PMID 20195357]; DKK2 (BioGRID) [PMID 33961781]; EID1 (HPRD) [PMID 9660940]; ELF2 (IntAct/BioGRID) [PMID 35140242]; FHL2 (BioGRID) [PMID 33961781]; FOXK1 (IntAct/BioGRID) [PMID 25609649, 33961781]; FOXK2 (IntAct/BioGRID) [PMID 25609649, 33961781]; FRYL (BioGRID) [PMID 33961781]; GATAD1 (BioGRID) [PMID 26841866].
ARID4A interacts with H2AX (BioGRID) [PMID 28242625]; H2BC10 (IntAct/BioGRID) [PMID 25281560]; H2BC21 (BioGRID) [PMID 35271311]; H2BC4 (IntAct/BioGRID) [PMID 25281560]; H2BC6 (IntAct/BioGRID) [PMID 25281560]; H2BC7 (IntAct/BioGRID) [PMID 25281560]; H2BC8 (IntAct/BioGRID) [PMID 25281560]; H3C1 (BioGRID) [PMID 36089195]; H3C10 (BioGRID) [PMID 36089195]; H3C11 (BioGRID) [PMID 36089195]; H3C12 (BioGRID) [PMID 36089195]; H3C13 (BioGRID) [PMID 22247551]; H3C14 (BioGRID) [PMID 22247551]; H3C15 (BioGRID) [PMID 22247551]; H3C2 (BioGRID) [PMID 36089195]; H3C3 (BioGRID) [PMID 36089195]; H3C4 (BioGRID) [PMID 36089195]; H3C6 (BioGRID) [PMID 36089195]; H3C7 (BioGRID) [PMID 36089195]; H3C8 (BioGRID) [PMID 36089195]; H4C1 (BioGRID) [PMID 22247551, 30804502]; H4C11 (BioGRID) [PMID 22247551, 30804502]; H4C12 (BioGRID) [PMID 22247551, 30804502]; H4C13 (BioGRID) [PMID 22247551, 30804502]; H4C14 (BioGRID) [PMID 22247551, 30804502].
ARID4A interacts with H4C15 (BioGRID) [PMID 22247551, 30804502]; H4C16 (BioGRID) [PMID 22247551, 30804502]; H4C2 (BioGRID) [PMID 22247551, 30804502]; H4C3 (BioGRID) [PMID 22247551, 30804502]; H4C4 (BioGRID) [PMID 22247551, 30804502]; H4C5 (BioGRID) [PMID 22247551, 30804502]; H4C6 (BioGRID) [PMID 22247551, 30804502]; H4C8 (BioGRID) [PMID 22247551, 30804502]; H4C9 (BioGRID) [PMID 22247551, 30804502]; HBP1 (BioGRID) [PMID 29911972]; HDAC1 (IntAct/BioGRID/HPRD) [PMID 10490602, 11283269, 23752268, 26496610, 28514442, 33961781 and 2 more]; HDAC2 (BioGRID/HPRD) [PMID 10490602, 35271311, 35831314]; HDAC3 (HPRD) [PMID 10490602]; HDGF (BioGRID) [PMID 35831314]; ING1 (BioGRID) [PMID 33961781]; ING2 (IntAct/BioGRID) [PMID 16387653, 28514442, 33961781]; KLF9 (IntAct/BioGRID) [PMID 35140242]; MACROH2A1 (BioGRID) [PMID 28242625]; MAX (BIND) [PMID 12808131]; MIER1 (BioGRID) [PMID 35831314]; MLLT1 (BioGRID) [PMID 33961781]; MXD1 (IntAct/BioGRID) [PMID 26186194, 28514442, 33961781]; MYC (BIND/BioGRID) [PMID 12808131, 35013218]; NCOR1 (BioGRID) [PMID 35831314]; NUP43 (BioGRID) [PMID 37689310].
ARID4A interacts with PRKN (BioGRID) [PMID 35256949]; PROCR (IntAct/BioGRID) [PMID 30021884]; RB1 (DIP/BioGRID/HPRD) [PMID 8414517, 10490602, 11283269, 21148318]; RBBP4 (BioGRID) [PMID 11283269, 33961781, 35831314]; RBBP7 (IntAct/BioGRID) [PMID 11283269, 26186194, 28514442, 33961781, 35831314]; RBL1 (BioGRID) [PMID 10490602]; RCOR1 (BioGRID) [PMID 35831314]; SAP130 (BioGRID) [PMID 33961781]; SAP30 (IntAct/BioGRID) [PMID 11283269, 21148318, 26496610, 33961781, 35831314]; SELENOH (BioGRID) [PMID 33961781]; SIN3A (BioGRID/HPRD) [PMID 11283269, 21148318, 26344197, 33961781, 35831314]; SIN3B (BioGRID) [PMID 11283269, 33961781]; SINHCAF (IntAct/BioGRID) [PMID 22865885, 28514442, 33961781]; SKA2 (BioGRID) [PMID 33961781]; SP1 (BioGRID) [PMID 35831314]; SUDS3 (BioGRID) [PMID 33961781, 35831314]; TAF1 (BIND) [PMID 12808131]; TBL1XR1 (BioGRID) [PMID 35831314]; TGIF2 (BioGRID) [PMID 33961781]; TGIF2LX (BioGRID) [PMID 33961781]; ZNF704 (IntAct/BioGRID) [PMID 28514442, 33961781].
ARID4A is in a complex with ARID4B (IntAct) [PMID 11238380, 14559996, 14681455, 20142042, 24189169, 33800128]; BRMS1 (IntAct/CORUM) [PMID 11238380, 14559996, 14681455, 16387653, 20142042, 24189169 and 1 more]; BRMS1L (IntAct/CORUM) [PMID 11238380, 14559996, 14681455, 16387653, 20142042, 24189169 and 1 more]; HDAC1 (IntAct/CORUM) [PMID 11238380, 14559996, 14681455, 16387653, 20142042, 24189169 and 1 more]; HDAC2 (IntAct/CORUM) [PMID 11238380, 14559996, 14681455, 16387653, 20142042, 24189169 and 1 more]; ING1 (IntAct) [PMID 11238380, 14559996, 14681455, 20142042, 24189169, 33800128]; ING2 (IntAct/CORUM) [PMID 11238380, 14559996, 14681455, 16387653, 20142042, 24189169 and 1 more]; OGT (IntAct) [PMID 11238380, 14559996, 14681455, 20142042, 24189169, 33800128]; RBBP4 (IntAct/CORUM) [PMID 11238380, 14559996, 14681455, 16387653, 20142042, 24189169 and 1 more]; RBBP7 (IntAct/CORUM) [PMID 11238380, 14559996, 14681455, 16387653, 20142042, 24189169 and 1 more]; SAP130 (IntAct/CORUM) [PMID 11238380, 14559996, 14681455, 16387653, 20142042, 24189169 and 1 more]; SAP30 (IntAct/CORUM) [PMID 11238380, 14559996, 14681455, 16387653, 20142042, 24189169 and 1 more]; SAP30L (IntAct) [PMID 11238380, 14559996, 14681455, 20142042, 24189169, 33800128]; SIN3A (IntAct/CORUM) [PMID 11238380, 14559996, 14681455, 16387653, 20142042, 24189169 and 1 more]; SIN3B (IntAct) [PMID 11238380, 14559996, 14681455, 20142042, 24189169, 33800128]; SINHCAF (IntAct) [PMID 11238380, 14559996, 14681455, 20142042, 24189169, 33800128]; SUDS3 (IntAct/CORUM) [PMID 11238380, 14559996, 14681455, 16387653, 20142042, 24189169 and 1 more]; TET1 (IntAct) [PMID 11238380, 14559996, 14681455, 20142042, 24189169, 33800128].